Increased Cardiac Output MP:0003394
Mus musculus, Enrichr library MGI Mammalian Phenotype Level 4 2024

Set type: genes associated with a phenotype
Resource: http://www.informatics.jax.org/

Genes (15):
- Apoe (apolipoprotein E)
- Abcc9 (ATP-binding cassette, sub-family C member 9)
- Vars2 (valyl-tRNA synthetase 2, mitochondrial)
- Kras (Kras proto-oncogene, GTPase)
- Hycc1 (hyccin PI4KA lipid kinase complex subunit 1)
- Ednrb (endothelin receptor type B)
- Eln (elastin)
- Mlycd (malonyl-CoA decarboxylase)
- Kcnj8 (potassium inwardly-rectifying channel, subfamily J, member 8)
- Man2a1 (mannosidase 2, alpha 1)
- Klf3 (Kruppel-like transcription factor 3 (basic))
- Ces1g (carboxylesterase 1G)
- Raf1 (Raf1 proto-oncogene, serine/threonine kinase)
- Gipc1 (GIPC PDZ domain containing family, member 1)
- Psd3 (pleckstrin and Sec7 domain containing 3)
